Oily fish intake 1329
Homo sapiens, Enrichr library UK Biobank GWAS v1

Set type: genes mapped to variants associated with a trait
Resource: https://www.ukbiobank.ac.uk/tag/gwas/

Genes (73):
ASTN1, BTN2A1, BTN3A3, C4B, CADM2, CARMIL1, CDH13, CDH20, CPEB2, CRHR1, DDR1, DEFB134, DEPDC5, DIAPH3, DLG2, DYNC1I1, F2, FANCL, FEZF1, FOXP1, FTO, GAP43, GPX6, GRM5, H2BC11,
H4C12, HLA-B, HLA-DQB2, KANSL1, KIRREL3, LIMK2, LMO4, LRRN2, METTL4, MFHAS1, MICB, MIR1-1HG, MLLT10, MSRA, MUC21, MVK, NECTIN2, NEGR1, NOTCH4, OLA1, OLFM4, OR14J1, OR2W1, PCDH17, PRKD1,
PRR20A, RASIP1, RGS6, SALL1, SEMA6D, SERPINI2, SIK2, SIX3, SLC17A3, SMC2, TENM4, TNKS, TRIM26, TRIM27, TRIM31, TRPM3, UBD, XKR6, YTHDF3, YWHAB, ZKSCAN3, ZNF184, ZNF568
